# mmu-miR-194

Organism: Mus musculus
Source: miRecords validated targets

Validated targets (1):
- Fzd6 (frizzled class receptor 6): PMID 21887698
